Phenotype: Elevated circulating alpha-globulin concentration
Species: Homo sapiens
Database: Human Phenotype Ontology gene annotations
Description: The concentration of alpha-globulin in the blood circulation is above the upper limit of normal.
Identifier: HP:0005413
Parent terms: is a Elevated circulating globulin concentration

Genes with this phenotype in their diseases (5):
- ALB (albumin): Congenital analbuminemia (ORPHA:86816, frequent)
- HLA-B (major histocompatibility complex, class I, B): Giant cell arteritis (ORPHA:397, frequent)
- HLA-DRB1 (major histocompatibility complex, class II, DR beta 1): Giant cell arteritis (ORPHA:397, frequent)
- P4HA2 (prolyl 4-hydroxylase subunit alpha 2): Giant cell arteritis (ORPHA:397, frequent)
- PTPN22 (protein tyrosine phosphatase non-receptor type 22): Giant cell arteritis (ORPHA:397, frequent)
